Transcription factor: NKX3-1 (NK3 homeobox 1)
Species: Homo sapiens
Database: DoRothEA, low-confidence levels D and E
Confidence scale: A (highest, curated) to E (lowest, predicted from motifs or co-expression)

Confidence D, negative mode of regulation (10):
- AR (androgen receptor)
- CCND1 (cyclin D1)
- ESR1 (estrogen receptor 1)
- FOS (Fos proto-oncogene, AP-1 transcription factor subunit)
- IGF1R (insulin like growth factor 1 receptor)
- KLK3 (kallikrein related peptidase 3)
- PCAT4 (prostate cancer associated transcript 4)
- SIX6 (SIX homeobox 6)
- TMPRSS2 (transmembrane serine protease 2)
- VEGFA (vascular endothelial growth factor A)

Confidence D, positive mode of regulation (1):
- ACTG2 (actin gamma 2, smooth muscle)
